Factor: STAT5B (signal transducer and activator of transcription 5B) (part 5 of 8)
Species: Homo sapiens
Database: GTRD 20.06
Method: at least one ChIP-seq meta-cluster of the factor in the promoter, -1000 to +100 bp from the transcription start site

Bound genes, continued:
GLYATL3, GLYCTK, GLYR1, GM2A, GMCL1, GMDS, GMDS-DT, GMEB1, GMEB2, GMFB, GMFG, GMIP, GMNC, GMNN, GMPPA, GMPPB, GMPR, GMPR2, GMPS, GMPSP1, GNA11, GNA12, GNA13, GNA14, GNA15-DT,
GNAI1, GNAI2, GNAI2P2, GNAI3, GNAL, GNAO1, GNAO1-DT, GNAQ, GNAS, GNAS-AS1, GNAT2, GNAZ, GNB1, GNB1-DT, GNB1L, GNB2, GNB3, GNB4, GNB5, GNE, GNG2, GNG3, GNG5, GNG7, GNG8,
GNGT2, GNL1, GNL2, GNL3, GNL3L, GNMT, GNPAT, GNPDA1, GNPDA2, GNPNAT1, GNPTAB, GNPTG, GNRHR2, GNS, GOLGA1, GOLGA2, GOLGA3, GOLGA4, GOLGA4-AS1, GOLGA5, GOLGA7, GOLGA7B, GOLGA8A, GOLGA8B, GOLGA8M,
GOLGB1, GOLIM4, GOLM1, GOLM2, GOLPH3, GOLPH3L, GOLT1B, GON4L, GON7, GOPC, GORAB, GORAB-AS1, GORASP1, GORASP2, GOSR1, GOSR2, GOT1, GOT1-DT, GOT2, GOT2P1, GP1BB, GP5, GPA33, GPAA1, GPALPP1,
GPAM, GPANK1, GPAT3, GPAT4, GPATCH1, GPATCH11, GPATCH2, GPATCH2L, GPATCH4, GPATCH8, GPBAR1, GPBP1, GPBP1L1, GPC1, GPC2, GPCPD1, GPD1, GPD1L, GPD2, GPER1, GPHB5, GPHN, GPHRA, GPHRB, GPI,
GPKOW, GPLD1, GPM6A, GPM6B, GPN1, GPN2, GPN3, GPNMB, GPR107, GPR108, GPR132, GPR135, GPR137, GPR137B, GPR137C, GPR141, GPR146, GPR150, GPR155, GPR156, GPR157, GPR158, GPR160, GPR161, GPR162,
GPR166P, GPR17, GPR171, GPR176, GPR176-DT, GPR18, GPR180, GPR183, GPR19, GPR199P, GPR27, GPR3, GPR33, GPR35, GPR37, GPR50-AS1, GPR55, GPR63, GPR65, GPR68, GPR82, GPR84, GPR85, GPR87, GPR89P,
GPRASP1, GPRASP3, GPRC5A, GPRC5B, GPRC5C, GPRIN1, GPRIN2, GPRIN3, GPS1, GPS2, GPS2P2, GPSM1, GPSM2, GPSM3, GPT, GPT2, GPX1, GPX4, GPX5, GPX7, GPX8, GRAMD1A, GRAMD1B, GRAMD1C, GRAMD2B,
GRAMD4, GRAP2, GRASLND, GRB10, GRB14, GRB2, GREB1L, GREB1L-DT, GREM1, GREM2, GREP1, GRHL1, GRHL3, GRHPR, GRIA2, GRID1, GRID2, GRID2IP, GRIFIN, GRIK2, GRIK4, GRIK5, GRIN1, GRIN2A, GRIN2B,
GRIN2C, GRIN3B, GRINA, GRIP1, GRIPAP1, GRK2, GRK3, GRK3-AS1, GRK4, GRK5, GRK6, GRM1, GRM2, GRM4, GRM5, GRM5-AS1, GRM6, GRM7-AS3, GRM8, GRN, GRP, GRPEL1, GRPEL2, GRSF1, GRWD1,
GS1-24F4.2, GS1-279B7.1, GSAP, GSC2, GSDMA, GSDMB, GSDMD, GSDME, GSE1, GSE1-AS1, GSEC, GSG1L, GSK3A, GSK3B, GSK3B-DT, GSKIP, GSN, GSN-AS1, GSPT1, GSPT2, GSR, GSS, GSTA4, GSTCD, GSTK1,
GSTM3, GSTM4, GSTO1, GSTO2, GSTP1, GSTZ1, GSX1, GSX2, GTF2A1, GTF2A1-AS1, GTF2A2, GTF2B, GTF2E1, GTF2E2, GTF2F1, GTF2F2, GTF2H1, GTF2H2C, GTF2H3, GTF2H4, GTF2H5, GTF2I, GTF2IP12, GTF2IP4, GTF2IRD1,
GTF2IRD1P1, GTF2IRD2B, GTF3A, GTF3C1, GTF3C2, GTF3C2-AS2, GTF3C3, GTF3C4, GTF3C5, GTF3C6, GTPBP1, GTPBP2, GTPBP3, GTPBP4, GTPBP6, GTPBP8, GTSE1, GTSE1-DT, GUCD1, GUCY1A1, GUCY1B1, GUF1, GUK1, GUSB, GUSBP1,
GUSBP11, GUSBP2, GUSBP5, GVINP1, GVINP2, GVQW3, GXYLT1, GYG1, GYPA, GYPC, GYS1, GZF1, GZMA, GZMB, GZMH, GZMK, GZMM, GZMOP, H1-0, H1-1, H1-10, H1-2, H1-3, H1-4, H1-5,
H1-9P, H2AC10P, H2AC11, H2AC12, H2AC13, H2AC14, H2AC15, H2AC16, H2AC17, H2AC20, H2AC21, H2AC25, H2AC4, H2AC6, H2AC7, H2AC8, H2AC9P, H2AJ, H2AX, H2AZ1, H2AZ2, H2AZ2-DT, H2BC10, H2BC11, H2BC12,
H2BC13, H2BC14, H2BC15, H2BC16P, H2BC17, H2BC18, H2BC20P, H2BC21, H2BC26, H2BC27P, H2BC3, H2BC4, H2BC5, H2BC6, H2BC7, H2BC8, H2BC9, H3-3A, H3-3B, H3C1, H3C10, H3C11, H3C12, H3C4, H3C6,
H3C7, H3C8, H3C9P, H3P13, H3P19, H3P25, H3P29, H3P33, H3P42, H4C1, H4C11, H4C12, H4C13, H4C16, H4C2, H4C3, H4C4, H4C5, H4C6, H4C8, H4C9, H6PD, HAAO, HABP4, HACD2,
HACD3, HACD4, HACE1, HACL1, HACL2, HADH, HADHA, HADHB, HAGH, HAGHL, HAGLR, HAL, HAND2, HAND2-AS1, HAP1, HAPLN1, HAPLN3, HAPSTR1, HAR1B, HARBI1, HARS1, HARS2, HAS2, HAS2-AS1, HAS3,
HASPIN, HAT1, HAUS1, HAUS2, HAUS3, HAUS4, HAUS5, HAUS5-DT, HAUS6, HAUS7, HAUS8, HAVCR1, HAVCR2, HAX1, HBB, HBEGF, HBG1, HBP1, HBS1L, HCCS, HCCS-DT, HCFC1, HCFC1-AS1, HCFC1R1, HCFC2,
HCG11, HCG18, HCG22, HCG25, HCG27, HCG4P8, HCG9, HCK, HCLS1, HCN3, HCN4, HCP5, HCRTR1, HCST, HDAC1, HDAC10, HDAC11, HDAC11-AS1, HDAC2, HDAC3, HDAC4, HDAC4-AS1, HDAC5, HDAC6, HDAC7,
HDAC8, HDAC9, HDDC2, HDDC3, HDGF, HDGFL2, HDGFL3, HDHD2, HDHD3, HDHD5, HDHD5-AS1, HDIP1, HDLBP, HEATR1, HEATR3, HEATR4, HEATR5A, HEATR5A-DT, HEATR5B, HEATR6, HEBP1, HEBP2, HECA, HECTD1, HECTD2,
HECTD3, HECTD4, HECW1, HECW2, HECW2-AS1, HEG1, HEIH, HELB, HELLS, HELQ, HELZ, HELZ2, HEMK1, HEMK2, HENMT1, HERC1, HERC3, HERC4, HERC5, HERC6, HERPUD1, HERPUD2, HERPUD2-AS1, HES1, HES2,
HES5, HES6, HESX1, HEXA, HEXA-AS1, HEXB, HEXD, HEXIM1, HEXIM2, HEY1, HEY2, HEY2-AS1, HEYL, HFE, HFM1, HGD, HGFAC, HGH1, HGS, HGSNAT, HHAT, HHEX, HHIPL1, HHLA2, HIBADH,
HIBCH, HIC1, HID1, HIF1A, HIF1A-AS3, HIF1AN, HIF3A, HIGD1A, HIGD1AP8, HIGD2A, HIGD2B, HIKESHI, HILPDA, HILPDA-AS1, HINFP, HINT1, HINT2, HINT3, HIP1, HIP1R, HIPK1, HIPK1-AS1, HIPK2, HIPK3, HIRA,
HIRIP3, HISLA, HIST1H3B, HIST1H3C, HIVEP1, HIVEP2, HIVEP3, HJURP, HJV, HK1, HK2, HK2-DT, HLA-A, HLA-B, HLA-C, HLA-DMA, HLA-DMB, HLA-DOA, HLA-DPA1, HLA-DPB1, HLA-DQA1, HLA-DQB1, HLA-E, HLA-F, HLA-F-AS1,
HLA-L, HLCS, HLCS-AS1, HLF, HLTF, HLTF-AS1, HM13, HM13-AS1, HM13-IT1, HMBOX1, HMBS, HMCES, HMG20A, HMG20B, HMGA1, HMGA2, HMGB1, HMGB1P12, HMGB1P13, HMGB1P17, HMGB1P31, HMGB1P5, HMGB1P50, HMGB1P7, HMGB2,
HMGB3P22, HMGB3P4, HMGCL, HMGCR, HMGCS1, HMGN1, HMGN1P34, HMGN1P8, HMGN2, HMGN2P22, HMGN3, HMGN3-AS1, HMGN4, HMGN5, HMGXB3, HMGXB4, HMHB1, HMMR, HMOX1, HMOX2, HMSD, HMX2, HNF1A, HNF1A-AS1, HNF1B,
HNF4G, HNRNPA0, HNRNPA1, HNRNPA1L2, HNRNPA1P49, HNRNPA1P70, HNRNPA2B1, HNRNPA3, HNRNPA3P15, HNRNPAB, HNRNPC, HNRNPD, HNRNPDL, HNRNPDLP3, HNRNPDP2, HNRNPF, HNRNPH1, HNRNPH2, HNRNPH3, HNRNPK, HNRNPKP1, HNRNPKP2, HNRNPKP4, HNRNPL, HNRNPLL,
HNRNPM, HNRNPMP1, HNRNPR, HNRNPU, HNRNPUL1, HNRNPUL2, HNRNPUL2-BSCL2, HOMER1, HOMER2, HOMER3, HOMEZ, HOOK1, HOOK2, HOOK3, HOPX, HORMAD1, HORMAD2, HOTAIR, HOTAIRM1, HOXA1, HOXA11, HOXA11-AS, HOXA13, HOXA3, HOXA4,
HOXA6, HOXA9, HOXB-AS1, HOXB-AS3, HOXB2, HOXB3, HOXB5, HOXB7, HOXB8, HOXC-AS1, HOXC10, HOXC4, HOXC5, HOXC9, HOXD1, HOXD11, HOXD12, HOXD3, HOXD8, HOXD9, HP1BP3, HPCA, HPCAL1, HPCAL4, HPD,
HPDL, HPF1, HPGD, HPN, HPR, HPRT1, HPS1, HPS3, HPS4, HPS5, HPS6, HPSE, HPX, HR, HRAS, HRC, HRH2, HRH4, HRK, HROB, HS1BP3, HS2ST1, HS3ST1, HS3ST3B1, HS6ST1,
hsa-mir-423, HSBP1, HSBP1L1, HSCB, HSD11B1, HSD11B1-AS1, HSD11B1L, HSD11B2, HSD17B1, HSD17B1-AS1, HSD17B10, HSD17B11, HSD17B12, HSD17B14, HSD17B4, HSD17B6, HSD17B8, HSD3B7, HSD52, HSDL1, HSDL2, HSF1, HSF2, HSF2BP, HSF4,
HSF5, HSH2D, HSP90AA1, HSP90AA6P, HSP90AB1, HSP90B1, HSPA12A, HSPA13, HSPA14, HSPA1A, HSPA1B, HSPA1L, HSPA2, HSPA2-AS1, HSPA4, HSPA4L, HSPA5, HSPA5-DT, HSPA6, HSPA8, HSPA9, HSPB1, HSPB6, HSPB9, HSPBAP1,
HSPBP1, HSPD1, HSPD1P12, HSPD1P8, HSPE1, HSPE1-MOB4, HSPG2, HSPH1, HTATIP2, HTATSF1, HTD2, HTN3, HTR2B, HTR3A, HTR3B, HTR5A, HTR6, HTR7, HTR7P1, HTRA2, HTT, HTT-AS, HUNK, HUS1, HUWE1,
HVCN1, HYAL2, HYAL3, HYCC1, HYCC2, HYI, HYI-AS1, HYLS1, HYOU1, HYPK, IAH1, IARS1, IARS2, IBA57, IBA57-DT, IBTK, ICA1, ICA1L, ICAM1, ICAM2, ICAM3, ICAM4-AS1, ICAM5, ICE1, ICE2,
ICMT, ICMT-DT, ICOS, ID1, ID2, ID2-AS1, ID3, ID4, IDE, IDH1, IDH1-AS1, IDH2, IDH3A, IDH3B, IDH3G, IDI1, IDNK, IDS, IDUA, IER2, IER3IP1, IER5, IER5L, IFFO1, IFFO2,
IFI16, IFI27, IFI27L1, IFI27L2, IFI30, IFI35, IFI44L, IFI6, IFIH1, IFIT1, IFIT2, IFIT3, IFIT5, IFITM1, IFITM10, IFITM2, IFITM3, IFNA16, IFNA17, IFNAR1, IFNAR2, IFNE, IFNG, IFNG-AS1, IFNGR1,
IFNL4, IFNL4P1, IFNLR1, IFNW1, IFRD1, IFRD2, IFT122, IFT140, IFT172, IFT20, IFT22, IFT25, IFT27, IFT38, IFT43, IFT46, IFT52, IFT54, IFT56, IFT57, IFT70A, IFT70B, IFT74, IFT74-AS1, IFT80,
IFT81, IFT88, IFTAP, IGDCC3, IGDCC4, IGF1, IGF1R, IGF2BP1, IGF2BP2, IGF2BP2-AS1, IGF2BP3, IGF2R, IGFBP2, IGFBP3, IGFBP4, IGFBP6, IGFBP7, IGFBP7-AS1, IGFBPL1, IGFL2, IGFL4, IGFLR1, IGHD1-14, IGHD3-22, IGHD6-13,
IGHD6-6, IGHD7-27, IGHJ1, IGHJ2, IGHJ2P, IGHJ3, IGHMBP2, IGHV1-18, IGHV1-46, IGHV1-67, IGHV3-16, IGHV3-23, IGHV3-6, IGHV3-64, IGHV3-71, IGHV4-4, IGHV7-34-1, IGHVII-22-1, IGHVII-51-2, IGHVII-60-1, IGLC1, IGLL1, IGLV1-36, IGLV1-47, IGLV1-51,
IGLV2-14, IGLV2-33, IGLV2-8, IGLV3-15, IGLV3-19, IGLV3-9, IGLV9-49, IGLVV-66, IGSF1, IGSF11, IGSF21, IGSF22, IGSF23, IGSF3, IGSF8, IGSF9, IGSF9B, IHH, IK, IKBIP, IKBKB, IKBKB-DT, IKBKE, IKBKG, IKZF1,
IKZF2, IKZF3, IKZF4, IKZF5, IL10RA, IL10RB, IL11, IL12A, IL12A-AS1, IL12B, IL12RB1, IL12RB2, IL13, IL13RA2, IL15, IL15RA, IL16, IL17C, IL17D, IL17RA, IL17RB, IL17RC, IL17RD, IL18BP, IL18R1,
IL18RAP, IL19, IL1R1, IL1R2, IL1RAP, IL1RAPL2, IL1RN, IL2, IL20, IL20RA, IL21R, IL21R-AS1, IL22, IL23A, IL23R, IL24, IL26, IL27, IL27RA, IL2RA, IL2RB, IL2RG, IL3, IL31, IL32,
IL34, IL3RA, IL4, IL40, IL4I1, IL4R, IL5, IL5RA, IL6, IL6R, IL6ST, IL6ST-DT, IL7, IL7R, IL9, IL9R, IL9RP2, IL9RP5, ILDR2, ILF2, ILF3, ILF3-DT, ILK, ILKAP, ILRUN,
ILRUN-AS1, IMMP1L, IMMP2L, IMMT, IMP3, IMP3P2, IMP4, IMPA1, IMPA2, IMPACT, IMPDH1, IMPDH2, IMPG1, INAFM1, INAFM2, INAVA, INCA1, INCENP, INE2, INF2, ING1, ING2, ING2-DT, ING3, ING4,
ING5, INGX, INHBB, INIP, INKA1, INKA2, INKA2-AS1, INO80, INO80B, INO80B-WBP1, INO80C, INO80D, INO80E, INPP1, INPP4A, INPP4B, INPP5A, INPP5B, INPP5D, INPP5E, INPP5F, INPP5K, INPPL1, INSIG1, INSIG1-DT,
INSIG2, INSL6, INSM1, INSM2, INSR, INSYN1, INTS1, INTS10, INTS11, INTS12, INTS13, INTS14, INTS15, INTS2, INTS3, INTS4, INTS5, INTS6, INTS6-AS1, INTS6L, INTS6L-AS1, INTS7, INTS8, INTS9, INTU,
INVS, IP6K1, IP6K2, IPCEF1, IPMK, IPO11, IPO13, IPO4, IPO5, IPO7, IPO8, IPO9, IPO9-AS1, IPPK, IQANK1, IQCB1, IQCC, IQCE, IQCF5, IQCH, IQCH-AS1, IQCK, IQGAP1, IQGAP2, IQGAP3,
IQSEC1, IQSEC3P2, IQUB, IRAG1-AS1, IRAG2, IRAK1, IRAK1BP1, IRAK2, IRAK3, IRAK4, IREB2, IRF1, IRF2, IRF2-DT, IRF2BP1, IRF2BP2, IRF2BPL, IRF3, IRF4, IRF5, IRF6, IRF7, IRF8, IRF9, IRGM,
IRGQ, IRS1, IRS2, IRX3, IRX4, IRX5, IRX6, ISCA1, ISCA2, ISCU, ISG15, ISG20, ISG20L2, ISL2, ISLR2, ISM1, ISM2, ISOC1, ISOC2, IST1, ISY1, ISY1-RAB43, ISYNA1, ITCH, ITFG1,
ITFG2, ITFG2-AS1, ITGA1, ITGA2, ITGA2B, ITGA3, ITGA4, ITGA5, ITGA6, ITGA7, ITGA9, ITGA9-AS1, ITGAD, ITGAE, ITGAL, ITGAM, ITGAV, ITGAX, ITGB1, ITGB1-DT, ITGB1BP1, ITGB2, ITGB2-AS1, ITGB3, ITGB3BP,
ITGB4, ITGB5, ITGB6, ITGB7, ITGB8, ITIH3, ITIH4, ITIH5, ITK, ITLN1, ITM2A, ITM2B, ITM2C, ITPA, ITPK1, ITPKA, ITPKB, ITPKB-IT1, ITPKC, ITPR1, ITPR1-DT, ITPR2, ITPR3, ITPRID2, ITPRIP,
ITPRIPL1, ITPRIPL2, ITSN1, ITSN2, IVD, IVNS1ABP, IWS1, IZUMO1, IZUMO4, JADE1, JADE2, JAG1, JAGN1, JAK1, JAK2, JAK3, JAKMIP1, JAKMIP1-DT, JAKMIP2, JAKMIP2-AS1, JAM3, JAML, JARID2, JARID2-AS1, JAZF1,
JCAD, JCHAIN, JDP2, JKAMP, JMJD1C, JMJD1C-AS1, JMJD4, JMJD6, JMJD7, JMJD7-PLA2G4B, JMJD8, JMY, JOSD1, JOSD2, JPH1, JPH2, JPH3, JPT1, JPT2, JPX, JRK, JRKL, JSRP1, JTB, JTB-DT,
JUN, JUNB, JUND, JUP, KALRN, KANK1, KANK2, KANK3, KANSL1, KANSL1-AS1, KANSL1L, KANSL2, KANSL3, KANTR, KARS1, KARS1P1, KASH5, KAT14, KAT2A, KAT2B, KAT5, KAT6A, KAT6B, KAT7, KAT8,
KATNA1, KATNAL1, KATNAL2, KATNB1, KATNBL1, KATNBL1P5, KATNIP, KAZALD1, KAZALD1-DT, KBTBD11-OT1, KBTBD12, KBTBD2, KBTBD3, KBTBD4, KBTBD6, KBTBD6-DT, KBTBD7, KBTBD8, KCMF1, KCNA1, KCNA2, KCNA3, KCNA4, KCNAB1, KCNAB2,
KCNB1, KCNC1, KCNC2, KCNC3, KCNC4, KCNC4-DT, KCND1, KCNE3, KCNG1, KCNG3, KCNH1, KCNH2, KCNH3, KCNH4, KCNH8, KCNIP1, KCNIP2, KCNIP2-AS1, KCNJ11, KCNJ14, KCNJ2, KCNJ2-AS1, KCNJ3, KCNJ5, KCNJ5-AS1,
KCNK1, KCNK12, KCNK13, KCNK15, KCNK16, KCNK3, KCNK4, KCNK4-CATSPERZ, KCNK5, KCNK6, KCNK9, KCNMB2, KCNMB3, KCNMB4, KCNN1, KCNN2, KCNN3, KCNN4, KCNQ1, KCNQ1OT1, KCNQ2, KCNQ3, KCNQ4, KCNQ5, KCNS2,
KCNS3, KCNT1, KCNT2, KCP, KCTD1, KCTD10, KCTD11, KCTD12, KCTD13, KCTD14, KCTD15, KCTD16, KCTD17, KCTD18, KCTD19, KCTD2, KCTD20, KCTD21, KCTD21-AS1, KCTD3, KCTD4, KCTD5, KCTD6, KCTD7, KCTD9,
KDELR1, KDELR2, KDELR3, KDF1, KDM1A, KDM1B, KDM2A, KDM2B, KDM3A, KDM3B, KDM4A, KDM4B, KDM4C, KDM4D, KDM5A, KDM5B, KDM5C, KDM5D, KDM6A, KDM6B, KDM7A, KDM7A-DT, KDM8, KDSR, KDSR-DT,
KEAP1, KGD4, KHDC1, KHDC1-AS1, KHDC4, KHDRBS1, KHDRBS3, KHK, KHNYN, KHSRP, KHSRPP1, KIAA0040, KIAA0087, KIAA0232, KIAA0319, KIAA0319L, KIAA0513, KIAA0586, KIAA0753, KIAA0825, KIAA0930, KIAA1143, KIAA1191, KIAA1217, KIAA1328,
KIAA1549, KIAA1549L, KIAA1586, KIAA1614, KIAA1671, KIAA1958, KIAA2013, KICS2, KIDINS220, KIF11, KIF13A, KIF13B, KIF14, KIF15, KIF16B, KIF17, KIF18A, KIF18B, KIF19, KIF1A, KIF1B, KIF1C, KIF20A, KIF20B, KIF21A,
KIF21B, KIF22, KIF23, KIF23-AS1, KIF26A, KIF26B, KIF27, KIF2A, KIF2C, KIF3A, KIF3B, KIF3C, KIF4A, KIF5A, KIF5B, KIF7, KIF9, KIFAP3, KIFBP, KIFC1, KIFC2, KIFC3, KIN, KIR3DX1, KIRREL2,
KIRREL3, KIRREL3-AS3, KISS1R, KIT, KITLG, KIZ, KLC1, KLC2, KLC4, KLF10, KLF11, KLF13, KLF15, KLF16, KLF2, KLF2-DT, KLF3, KLF4, KLF5, KLF6, KLF7, KLF8, KLHDC1, KLHDC10, KLHDC2,
KLHDC3, KLHDC4, KLHDC8A, KLHDC8B, KLHDC9, KLHL10, KLHL11, KLHL12, KLHL14, KLHL17, KLHL18, KLHL2, KLHL20, KLHL21, KLHL22, KLHL24, KLHL25, KLHL25P1, KLHL26, KLHL27, KLHL28, KLHL29, KLHL3, KLHL32, KLHL35,
KLHL36, KLHL42, KLHL5, KLHL6, KLHL7, KLHL8, KLHL9, KLK10, KLK2, KLK8, KLK9, KLLN, KLRC2, KLRC4, KLRD1, KLRF2, KLRG1, KLRG2, KLRK1, KLRK1-AS1, KMO, KMT2A, KMT2B, KMT2C, KMT2D,
KMT2E, KMT5A, KMT5B, KMT5C, KNCN, KNG1, KNL1, KNOP1, KNSTRN, KNTC1, KPNA1, KPNA2, KPNA3, KPNA4, KPNA5, KPNA6, KPNB1, KPNB1-DT, KPTN, KRABD2, KRABD3, KRABD4, KRABD5, KRAS, KRCC1,
KREMEN1, KRI1, KRIT1, KRR1, KRT1, KRT10, KRT10-AS1, KRT15, KRT16P6, KRT18P12, KRT18P13, KRT18P15, KRT18P16, KRT18P17, KRT18P22, KRT18P23, KRT18P31, KRT18P32, KRT18P4, KRT18P55, KRT18P56, KRT18P57, KRT20, KRT34, KRT38,
KRT40, KRT5, KRT7, KRT71, KRT73-AS1, KRT78, KRT8, KRT85, KRT8P12, KRT8P18, KRT8P49, KRTAP1-3, KRTAP1-4, KRTAP10-5, KRTAP10-9, KRTAP11-1, KRTAP12-3, KRTAP12-4, KRTAP12-5P, KRTAP13-1, KRTAP16-1, KRTAP2-4, KRTAP20-4, KRTAP21-3, KRTAP25-1,
KRTAP26-1, KRTAP3-2, KRTAP5-11, KRTAP5-AS1, KRTAP6-2, KRTAP9-8, KRTCAP2, KRTCAP3, KRTDAP, KSR1, KTI12, KTN1, KTN1-AS1, KXD1, KYAT1, KYAT3, L2HGDH, L3HYPDH, L3MBTL1, L3MBTL2, L3MBTL3, LACC1, LACTB, LACTB2, LACTB2-AS1,
LAD1, LAG3, LAGE3, LAIR1, LAMA2, LAMA3, LAMA4, LAMA5, LAMB1, LAMB2, LAMB3, LAMB4, LAMC3, LAMP1, LAMP2, LAMP3, LAMTOR1, LAMTOR2, LAMTOR3, LAMTOR4, LAMTOR5, LAMTOR5-AS1, LANCL1, LANCL2, LAP3,
LAPTM4A, LAPTM4B, LAPTM5, LARGE1, LARGE2, LARP1, LARP1B, LARP4, LARP4B, LARP4B-DT, LARP6, LARP7, LARS1, LARS2, LAS1L, LASP1, LAT, LAT2, LATS1, LATS2, LAX1, LAYN, LBH, LBHD1, LBR,
LBX2, LCA5, LCA5L, LCDR, LCE5A, LCIIAR, LCK, LCLAT1, LCMT1, LCMT1-AS1, LCMT2, LCN10, LCN12, LCNL1, LCOR, LCORL, LCP1, LCP2, LCT, LCT-AS1, LCTL, LDAF1, LDAH, LDB1, LDHA,
LDHB, LDHD, LDLR, LDLRAD2, LDLRAD3, LDLRAD4, LDLRAP1, LEF1, LEF1-AS1, LEFTY1, LEFTY2, LEKR1, LEMD1, LEMD2, LEMD3, LENG1, LENG8, LENG8-AS1, LENG9, LEO1, LEPR, LEPROT, LEPROTL1, LETM1, LETM1P1,
LETM2, LETMD1, LETR1, LFNG, LGALS1, LGALS16, LGALS3, LGALS3BP, LGALS4, LGALS8, LGALS8-AS1, LGALS9, LGALSL, LGI1, LGI3, LGI4, LGMN, LGR4, LGR4-AS1, LGR6, LHB, LHCGR, LHFPL1, LHFPL2, LHFPL3-AS1,
LHFPL4, LHFPL5, LHFPL6, LHPP, LHX1, LHX1-DT, LHX2, LHX3, LHX4, LHX6, LHX8, LHX9, LIAS, LIAT1, LIF, LIFR, LIFR-AS1, LIG1, LIG3, LIG4, LILRA5, LILRB1, LILRP2, LIM2, LIMA1,
LIMCH1, LIMD1, LIMD2, LIME1, LIMK1, LIMK2, LIMS1, LIMS2, LIN28A, LIN28B, LIN28B-AS1, LIN37, LIN52, LIN54, LIN7B, LIN7C, LIN9, LINC-PINT, LINC00028, LINC00165, LINC00173, LINC00200, LINC00210, LINC00216, LINC00229,
LINC00237, LINC00240, LINC00243, LINC00278, LINC00301, LINC00304, LINC00310, LINC00320, LINC00324, LINC00326, LINC00327, LINC00334, LINC00336, LINC00339, LINC00382, LINC00391, LINC00397, LINC00415, LINC00426, LINC00434, LINC00454, LINC00466, LINC00467, LINC00469, LINC00471,
LINC00479, LINC00484, LINC00486, LINC00487, LINC00489, LINC00506, LINC00507, LINC00528, LINC00539, LINC00540, LINC00543, LINC00557, LINC00560, LINC00561, LINC00562, LINC00574, LINC00578, LINC00604, LINC00607, LINC00609, LINC00615, LINC00620, LINC00629, LINC00635, LINC00636,
LINC00641, LINC00652, LINC00659, LINC00661, LINC00662, LINC00664, LINC00665, LINC00667, LINC00676, LINC00680, LINC00682, LINC00847, LINC00853, LINC00856, LINC00857, LINC00861, LINC00862, LINC00863, LINC00869, LINC00877, LINC00881, LINC00886, LINC00892, LINC00896, LINC00908,
LINC00910, LINC00917, LINC00921, LINC00926, LINC00933, LINC00937, LINC00941, LINC00951, LINC00954, LINC00958, LINC00964, LINC00970, LINC00972, LINC01003, LINC01010, LINC01011, LINC01012, LINC01018, LINC01031, LINC01036, LINC01068, LINC01089, LINC01093, LINC01095, LINC01097,
LINC01116, LINC01124, LINC01128, LINC01132, LINC01134, LINC01140, LINC01143, LINC01144, LINC01145, LINC01149, LINC01152, LINC01159, LINC01163, LINC01192, LINC01206, LINC01215, LINC01227, LINC01231, LINC01243, LINC01250, LINC01251, LINC01252, LINC01255, LINC01258, LINC01259,
LINC01260, LINC01267, LINC01270, LINC01275, LINC01278, LINC01280, LINC01285, LINC01307, LINC01315, LINC01336, LINC01353, LINC01359, LINC01360, LINC01365, LINC01366, LINC01376, LINC01392, LINC01399, LINC01409, LINC01426, LINC01431, LINC01435, LINC01460, LINC01465, LINC01492,
LINC01494, LINC01495, LINC01497, LINC01501, LINC01503, LINC01504, LINC01505, LINC01511, LINC01520, LINC01531, LINC01547, LINC01550, LINC01554, LINC01558, LINC01569, LINC01572, LINC01585, LINC01586, LINC01592, LINC01600, LINC01607, LINC01619, LINC01623, LINC01629, LINC01635,
LINC01637, LINC01644, LINC01649, LINC01664, LINC01671, LINC01679, LINC01686, LINC01687, LINC01694, LINC01700, LINC01703, LINC01708, LINC01711, LINC01718, LINC01728, LINC01730, LINC01762, LINC01770, LINC01775, LINC01778, LINC01779, LINC01780, LINC01794, LINC01807, LINC01810,
LINC01812, LINC01816, LINC01824, LINC01825, LINC01840, LINC01844, LINC01845, LINC01864, LINC01871, LINC01874, LINC01877, LINC01885, LINC01888, LINC01890, LINC01891, LINC01893, LINC01905, LINC01922, LINC01941, LINC01943, LINC01956, LINC01962, LINC01970, LINC01972, LINC01979,
LINC01985, LINC01990, LINC01993, LINC02008, LINC02011, LINC02014, LINC02016, LINC02026, LINC02028, LINC02029, LINC02032, LINC02043, LINC02068, LINC02098, LINC02104, LINC02108, LINC02112, LINC02114, LINC02153, LINC02166, LINC02168, LINC02175, LINC02201, LINC02202, LINC02213,
LINC02226, LINC02265, LINC02268, LINC02273, LINC02274, LINC02279, LINC02280, LINC02288, LINC02312, LINC02321, LINC02324, LINC02325, LINC02328, LINC02352, LINC02356, LINC02361, LINC02366, LINC02377, LINC02389, LINC02391, LINC02392, LINC02395, LINC02396, LINC02404, LINC02426,
LINC02446, LINC02453, LINC02458, LINC02464, LINC02472, LINC02481, LINC02482, LINC02492, LINC02511, LINC02522, LINC02529, LINC02542, LINC02552, LINC02569, LINC02572, LINC02577, LINC02579, LINC02593, LINC02608, LINC02609, LINC02610, LINC02611, LINC02612, LINC02614, LINC02633,
LINC02639, LINC02641, LINC02642, LINC02643, LINC02658, LINC02659, LINC02661, LINC02670, LINC02674, LINC02693, LINC02709, LINC02716, LINC02722, LINC02723, LINC02724, LINC02730, LINC02731, LINC02733, LINC02739, LINC02746, LINC02749, LINC02755, LINC02762, LINC02774, LINC02777,
LINC02798, LINC02800, LINC02803, LINC02823, LINC02831, LINC02833, LINC02841, LINC02846, LINC02848, LINC02851, LINC02863, LINC02864, LINC02875, LINC02884, LINC02889, LINC02901, LINC02908, LINC02909, LINC02914, LINC02930, LINC02941, LINC02944, LINC02950, LINC02954, LINC02958,
LINC02963, LINC02971, LINC02980, LINC02981, LINC02982, LINC02985, LINC02987, LINC02990, LINC02997, LINC03009, LINC03011, LINC03014, LINC03015, LINC03016, LINC03017, LINC03021, LINC03023, LINC03046, LINC03048, LINC03051, LINC03053, LINC03057, LINC03062, LINC03063, LINC03064,
LINC03100, LINC03106, LINC03126, LINC03143, LINC03146, LINC03210, LINGO1, LINGO1-AS1, LINGO1-AS3, LINGO2, LINS1, LIPA, LIPC, LIPE, LIPG, LIPT1, LIPT2, LIPT2-AS1, LITAF, LIX1, LIX1L, LIX1L-AS1, LKAAEAR1, LLGL1, LLGL2,
LLPH, LLPH-DT, LMAN1, LMAN1L, LMAN2, LMAN2L, LMBR1, LMBR1L, LMBRD1, LMBRD2, LMCD1, LMF1, LMF2, LMLN, LMNA, LMNB1, LMNB1-DT, LMNB2, LMNTD1, LMNTD2, LMNTD2-AS1, LMO1, LMO2, LMO4, LMO7,
LMO7-AS1, LMTK2, LMTK3, LNC-LBCS, LNCATV, LNCMB2, LNCOC1, LNP1, LNPEP, LNPK, LNX2, LOC100128059, LOC100128079, LOC100128674, LOC100129344, LOC100129847, LOC100130357, LOC100130612, LOC100131011, LOC100131041, LOC100131441, LOC100131465, LOC100131496, LOC100132686, LOC100133225,
LOC100133316, LOC100287290, LOC100287808, LOC100288241, LOC100288637, LOC100289230, LOC100310782, LOC100419318, LOC100419562, LOC100419641, LOC100419830, LOC100419894, LOC100420057, LOC100420066, LOC100420298, LOC100420423, LOC100420466, LOC100420576, LOC100420642, LOC100420944, LOC100420983, LOC100421074, LOC100421142, LOC100421173, LOC100421343,
LOC100421402, LOC100421465, LOC100421468, LOC100421622, LOC100421910, LOC100422013, LOC100422399, LOC100422497, LOC100422528, LOC100422564, LOC100422614, LOC100422622, LOC100505782, LOC100505942, LOC100506235, LOC100507053, LOC100507250, LOC100507384, LOC100507562, LOC100533631, LOC100652758, LOC100996437, LOC100996660, LOC101926907, LOC101926948,
LOC101927018, LOC101927143, LOC101927237, LOC101927259, LOC101927269, LOC101927344, LOC101927377, LOC101927434, LOC101927495, LOC101927572, LOC101927588, LOC101927609, LOC101927687, LOC101927702, LOC101927708, LOC101927793, LOC101927822, LOC101927914, LOC101927993, LOC101928053, LOC101928093, LOC101928253, LOC101928295, LOC101928622, LOC101928796,
LOC101928881, LOC101928940, LOC101928965, LOC101929269, LOC101929270, LOC101929372, LOC101929408, LOC101929488, LOC101929536, LOC101929538, LOC101929566, LOC101929609, LOC101929657, LOC101929698, LOC102546299, LOC102723324, LOC102723536, LOC102723544, LOC102723670, LOC102723690, LOC102723701, LOC102723831, LOC102723944, LOC102723971, LOC102724023,
LOC102724087, LOC102724159, LOC105274304, LOC105369147, LOC105369167, LOC105369329, LOC105369728, LOC105369885, LOC105370103, LOC105370489, LOC105370532, LOC105370670, LOC105370764, LOC105370777, LOC105370792, LOC105370802, LOC105370921, LOC105370941, LOC105370947, LOC105370969, LOC105371062, LOC105371083, LOC105371240, LOC105371430, LOC105371734,
LOC105371773, LOC105371824, LOC105371899, LOC105372068, LOC105372155, LOC105372165, LOC105372253, LOC105372295, LOC105372430, LOC105372480, LOC105372703, LOC105372705, LOC105372710, LOC105372738, LOC105372747, LOC105372969, LOC105373496, LOC105373974, LOC105374308, LOC105374768, LOC105374796, LOC105374901, LOC105374910, LOC105374943, LOC105374971,
LOC105375523, LOC105375614, LOC105375861, LOC105375903, LOC105375924, LOC105376060, LOC105376350, LOC105376440, LOC105376805, LOC105376892, LOC105377134, LOC105377155, LOC105377198, LOC105377205, LOC105377259, LOC105377329, LOC105377489, LOC105377543, LOC105377858, LOC105378482, LOC105379030, LOC105379311, LOC105379350, LOC107984367, LOC107984377,
LOC107984399, LOC107984643, LOC107984948, LOC107985020, LOC107985101, LOC107985126, LOC107985532, LOC107986208, LOC107986277, LOC107986375, LOC112268198, LOC112268270, LOC115308161, LOC119746555, LOC122526780, LOC124900175, LOC124900181, LOC124900193, LOC124900199, LOC124900205, LOC124900206, LOC124900207, LOC124900212, LOC124900217, LOC124900221,
LOC124900246, LOC124900261, LOC124900266, LOC124900267, LOC124900271, LOC124900275, LOC124900291, LOC124900295, LOC124900307, LOC124900309, LOC124900316, LOC124900324, LOC124900339, LOC124900348, LOC124900352, LOC124900361, LOC124900363, LOC124900372, LOC124900375, LOC124900379, LOC124900406, LOC124900414, LOC124900425, LOC124900430, LOC124900433,
LOC124900449, LOC124900452, LOC124900460, LOC124900469, LOC124900473, LOC124900504, LOC124900527, LOC124900542, LOC124900554, LOC124900558, LOC124900562, LOC124900632, LOC124901051, LOC124901075, LOC124901186, LOC124901355, LOC124901405, LOC124901449, LOC124901506, LOC124901526, LOC124901612, LOC124901860, LOC124901990, LOC124902108, LOC124902280,
LOC124902453, LOC124902723, LOC124902769, LOC124902827, LOC124902828, LOC124902860, LOC124902923, LOC124902940, LOC124903031, LOC124903254, LOC124903255, LOC124903372, LOC124903398, LOC124903437, LOC124903574, LOC124903592, LOC124903615, LOC124903629, LOC124903667, LOC124903670, LOC124903784, LOC124903852, LOC124903931, LOC124903956, LOC124904039,
LOC124904048, LOC124904115, LOC124904116, LOC124904154, LOC124904380, LOC124904478, LOC124904522, LOC124904553, LOC124904580, LOC124904642, LOC124904686, LOC124904695, LOC124904701, LOC124904710, LOC124904721, LOC124904769, LOC124904795, LOC124904813, LOC124904890, LOC124904917, LOC124904974, LOC124905013, LOC124905134, LOC124905170, LOC124905258,
LOC124905267, LOC124905293, LOC124905349, LOC124906140, LOC124906209, LOC124906712, LOC124906892, LOC124907725, LOC124907998, LOC124909376, LOC127814295, LOC284798, LOC339298, LOC347097, LOC375196, LOC388282, LOC391092, LOC391713, LOC400026, LOC400622, LOC401442, LOC401957, LOC442427, LOC644456, LOC645967,
LOC646548, LOC729732, LOC730098, LOC730668, LOC780529, LOC93429, LOH12CR2, LONP1, LONP2, LONRF1, LONRF3, LOX, LOXL1, LOXL1-AS1, LOXL2, LOXL3, LOXL4, LPAR1, LPAR2, LPAR3, LPAR5, LPAR6, LPCAT1, LPCAT2, LPCAT2BP,
LPCAT3, LPCAT4, LPGAT1, LPGAT1-AS1, LPIN1, LPIN2, LPIN3, LPL, LPP, LPP-AS2, LPXN, LRAT, LRATD2, LRBA, LRBA-AS1, LRCH1, LRCH3, LRCH4, LRCOL1, LRFN2, LRFN3, LRFN4, LRFN5, LRG1, LRGUK,
LRIF1, LRIG1, LRIG2, LRIG2-DT, LRIG3, LRIG3-DT, LRP1, LRP10, LRP11, LRP12, LRP2BP, LRP3, LRP4-AS1, LRP5, LRP5L, LRP6, LRPAP1, LRPPRC, LRR1, LRRC1, LRRC14, LRRC2, LRRC20, LRRC23, LRRC24,
LRRC27, LRRC28, LRRC3-DT, LRRC32, LRRC34, LRRC36, LRRC37A3, LRRC37A5P, LRRC37A6P, LRRC37A7P, LRRC37B, LRRC4, LRRC40, LRRC41, LRRC42, LRRC43, LRRC45, LRRC46, LRRC47, LRRC49, LRRC4B, LRRC51, LRRC55, LRRC56, LRRC57,
LRRC58, LRRC59, LRRC61, LRRC63, LRRC66, LRRC69, LRRC7, LRRC70, LRRC71, LRRC73, LRRC74B, LRRC75A, LRRC75B, LRRC77P, LRRC8A, LRRC8B, LRRC8C, LRRC8C-DT, LRRC8D, LRRC8E, LRRC9, LRRCC1, LRRD1, LRRFIP1, LRRFIP2,
LRRIQ1, LRRIQ3, LRRIQ4, LRRK1, LRRK2, LRRN1, LRRN3, LRRN4CL, LRSAM1, LRTM2, LRWD1, LSAMP, LSG1, LSM1, LSM10, LSM11, LSM12, LSM14A, LSM14B, LSM2, LSM4, LSM5, LSM6, LSM7, LSM8,
LSP1, LSR, LSS, LST1, LTA, LTA4H, LTAP1, LTB, LTB4R, LTB4R2, LTBP1, LTBP2, LTBP3, LTBP4, LTBR, LTC4S, LTF, LTK, LTN1, LTO1, LTV1, LUADT1, LUC7L, LUC7L2, LUC7L3,
LUCAT1, LURAP1, LURAP1L, LUZP1, LUZP2, LVRN, LXN, LY6E, LY6G5B, LY6G5C, LY6H, LY6K, LY6S-AS1, LY75, LY75-CD302, LY9, LY96, LYAR, LYL1, LYLDT1, LYN, LYNX1, LYPD1, LYPD3, LYPD5,
LYPD6, LYPLA1, LYPLA2, LYPLAL1, LYPLAL1-DT, LYRM1, LYRM2, LYRM4, LYRM7, LYRM9, LYSET, LYSMD1, LYSMD2, LYSMD3, LYSMD4, LYST, LYST-AS1, LYZ, LYZL2, LZIC, LZTFL1, LZTR1, LZTS1, LZTS2, LZTS3,
M1AP, M6PR, MAB21L4, MACF1, MACIR, MACO1, MACROD1, MACROD2, MACROD2-AS1, MACROH2A1, MACROH2A2, MAD1L1, MAD2L1, MAD2L1BP, MAD2L2, MADCAM1, MADD, MAEA, MAF, MAF1, MAFA, MAFB, MAFF, MAFG, MAFK
